# polycystic kidney disease 1

Organism: Mus musculus
Source: Rat Genome Database disease ontology annotations
Evidence codes: IAGP association of genotype and phenotype; IEP expression pattern; ISO sequence orthology

A autosomal dominant polycystic kidney disease that has material basis in autosomal dominant inheritance of mutation in the PKD1 gene on chromosome 16p13.3.

Genes annotated directly (2):
- Myc (Myc proto-oncogene, bHLH transcription factor): IEP PMID:16449663; ISO PMID:19346236
- Pkd1 (polycystin 1, transient receptor potential channel interacting): IAGP from MouseDO; ISO from OMIM; ISO from ClinVar PMID:10200984; 1 more

Identifier: DOID:0110858
Synonyms: adult polycystic kidney disease type 1; adult polycystic kidney disease, type I; APKD1; PKD1; polycystic kidney disease type 1; polycystic kidney type 1, autosomal dominant disease
Parent terms: is a autosomal dominant polycystic kidney disease
